# Collagen biosynthesis and modifying enzymes

Organism: Homo sapiens
Source: Harmonizome dataset Reactome Pathways 2014
Set type: pathway

Genes (64):
COL23A1, COL4A4, PCOLCE2, TLL1, COL5A3, COL18A1, COL7A1, COL27A1, COL24A1, COL21A1, COL13A1, P4HB, COL2A1, COL9A3, TLL2, COLGALT1, PLOD1, COLGALT2, ADAMTS3, COL10A1, COL17A1, PLOD3, ADAMTS2, ADAMTS14, COL6A2,
COL25A1, P3H3, COL3A1, COL9A1, COL1A2, BMP1, COL4A2, COL22A1, COL15A1, COL4A6, COL5A2, COL8A1, COL16A1, COL6A5, COL19A1, COL4A5, COL12A1, COL6A6, COL11A1, COL14A1, COL9A2, CRTAP, COL6A1, SERPINH1, PLOD2,
COL1A1, COL4A1, COL5A1, PPIB, P3H1, COL6A3, COL26A1, COL28A1, P3H2, PCOLCE, COL4A3, COL20A1, COL11A2, COL8A2

Link: http://www.reactome.org/PathwayBrowser/#/R-HSA-1650814
